Disease: ATRICHIA WITH PAPULAR LESIONS
Species: Homo sapiens
Database: DisGeNET, all sources
UMLS: C1859592
Class: Disease or Syndrome

Score 0.3 or more (1):
- HR (HR lysine demethylase and nuclear receptor corepressor)

Score 0.1 to 0.3 (3):
ODC1, PML, RARA

Score below 0.1, mostly text-mined (66):
- ZBTB16 (zinc finger and BTB domain containing 16)
- PRAM1 (PML-RARA regulated adaptor molecule 1)
- FLT3 (fms related receptor tyrosine kinase 3)
- NPM1 (nucleophosmin 1)
- PPARG (peroxisome proliferator activated receptor gamma)
- DAPK2 (death associated protein kinase 2)
- AS3MT (arsenite methyltransferase)
- TRIB3 (tribbles pseudokinase 3)
- ADCY9 (adenylate cyclase 9)
- AGL (amylo-alpha-1,6-glucosidase and 4-alpha-glucanotransferase)
- AKT1 (AKT serine/threonine kinase 1)
- ANXA5 (annexin A5)
- APRT (adenine phosphoribosyltransferase)
- FAS (Fas cell surface death receptor)
- CEBPB (CCAAT enhancer binding protein beta)
- CEBPE (CCAAT enhancer binding protein epsilon)
- DAP (death associated protein)
- F2 (coagulation factor II, thrombin)
- F2RL1 (F2R like trypsin receptor 1)
- F3 (coagulation factor III, tissue factor)
- PTK2B (protein tyrosine kinase 2 beta)
- FANCB (FA complementation group B)
- FGF13 (fibroblast growth factor 13)
- FGFR1 (fibroblast growth factor receptor 1)
- KAT2A (lysine acetyltransferase 2A)
- GTF2H1 (general transcription factor IIH subunit 1)
- HLA-DRB1 (major histocompatibility complex, class II, DR beta 1)
- HOXB2 (homeobox B2)
- ITGAM (integrin subunit alpha M)
- LMNA (lamin A/C)
- MATN1 (matrilin 1)
- MFAP1 (microfibril associated protein 1)
- MYC (MYC proto-oncogene, bHLH transcription factor)
- NCAM1 (neural cell adhesion molecule 1)
- PRF1 (perforin 1)
- PRKAR1A (protein kinase cAMP-dependent type I regulatory subunit alpha)
- PRKCA (protein kinase C alpha)
- PRKCB (protein kinase C beta)
- MAPK3 (mitogen-activated protein kinase 3)
- RXRA (retinoid X receptor alpha)
- TACR1 (tachykinin receptor 1)
- TRBV20OR9-2 (T cell receptor beta variable 20/OR9-2 (non-functional))
- TOP2B (DNA topoisomerase II beta)
- TP73 (tumor protein p73)
- TSHR (thyroid stimulating hormone receptor)
- TWIST1 (twist family bHLH transcription factor 1)
- VAV1 (vav guanine nucleotide exchange factor 1)
- VDR (vitamin D receptor)
- SQSTM1 (sequestosome 1)
- CCNA1 (cyclin A1)
- ATG5 (autophagy related 5)
- ZMPSTE24 (zinc metallopeptidase STE24)
- AGPAT2 (1-acylglycerol-3-phosphate O-acyltransferase 2)
- KHDRBS1 (KH RNA binding domain containing, signal transduction associated 1)
- RAB40B (RAB40B, member RAS oncogene family)
- PEG10 (paternally expressed 10)
- NUP62 (nucleoporin 62)
- DCTN4 (dynactin subunit 4)
- LEF1 (lymphoid enhancer binding factor 1)
- KDM3B (lysine demethylase 3B)
- LMNB2 (lamin B2)
- PRRT2 (proline rich transmembrane protein 2)
- NEAT1 (nuclear paraspeckle assembly transcript 1)
- MIR181A2 (microRNA 181a-2)
- MIR17HG (miR-17-92a-1 cluster host gene)
- BCRP3 (BCR pseudogene 3)
